Organism: Xenopus laevis
Source: Alliance of Genome Resources disease annotations
Evidence codes: IEA electronic annotation

Associated genes (1):
- tsga10.L (testis specific 10 L homeolog): implicated via orthology, IEA based on TSGA10 (Hsa)

Disease: spermatogenic failure 26
A spermatogenic failure due to acephalic spermatozoa that is characterized by acephalic spermatozoa due to breakage at the midpiece of the sperm that has material basis in homozygous or compound heterozygous mutation in the TSGA10 gene on chromosome 2q11.2.
Identifier: DOID:0111924
Synonyms: SPGF26; TSGA10-RELATED CONDITION
Parent terms: is a autosomal recessive disease; is a male infertility due to acephalic spermatozoa
